Organism: Homo sapiens
Source: Harmonizome dataset TargetScan Predicted Nonconserved microRNA Targets
Set type: microRNA
Association: target gene-microRNA associations predicted using nonconserved miRNA seed sequences
Measurement: association by computational motif search

Genes (429):
NADK2, LRP12, ARPC1A, TAFA2, ACP3, TTC13, BANK1, NEK6, PCBD1, ACKR3, LIMA1, TTC1, MTERF2, BTG4, LILRA5, FXYD3, SLC22A11, CLXN, SPIRE1, SSX3, BNC2, CLK4, LUC7L2, DKC1, PRY,
L2HGDH, PRLR, KCNA6, CD47, PTPRK, PRY2, ZNF174, TMTC1, GP1BA, FAHD1, AKAP10, DNALI1, SMC2, FAM228B, GALNT10, MANEAL, STMN4, USP9Y, C17orf78, LINC02915, ASCL1, CTDSPL, PANK1, GPANK1, SPPL3,
ENTREP3, LSM11, GPSM3, PERP, ENDOD1, COLEC12, TRIB1, SNX19, DAPK2, DQX1, TADA2B, TRAT1, RNF43, CCDC59, MYORG, KLLN, PIN4, LVRN, HHAT, ASF1B, TRMT2B, HHIPL2, HP1BP3, BTN2A1, UCK2,
BCR, CCDC40, TEAD3, MEX3D, SIPA1L2, USB1, PDCD1LG2, INSIG2, C1orf74, ERAS, GINS4, CNGA3, ACTR2, AOPEP, TLCD2, NECTIN2, RERG, ACTL7A, IGSF1, TACR1, MFSD6, TBCEL, FADS6, KCNJ6, AK2,
PTK2B, CSDC2, SNX21, ISM2, SEPTIN3, VEGFB, GAREM2, MAFK, LOC389831, SETD3, RAD51, HNF4G, FAM78A, ZMYM3, SIAE, GFOD2, EPB41L5, KIFC2, CYP4F11, GATAD2B, SNRNP25, TACC2, USP46, LEMD2, RASSF10,
SGO1, SEMA4A, MAP3K3, NLRP1, TSPAN9, HLA-E, SOAT2, POLR2J3, TRIM56, COX20, CFAP410, RNFT2, SAP30BP, EDA, TBL1X, FFAR3, HSDL1, SLC22A13, DMBT1, DHRS7B, ZDHHC18, SLA, TRERF1, IKBIP, CPTP,
SLC22A15, ITIH2, NPHP3, RAMP1, ZNF502, SEMA4F, NLGN2, INF2, SEPTIN8, LIF, KIF6, A1CF, SDCCAG8, FRMD4A, SMIM3, RHBDL3, KCNJ14, PLCL1, KIAA0753, UMPS, XPC, MRTO4, KRT77, KSR2, PHF20,
WIPF1, POLR2D, LRIT2, SH2B1, CLTRN, ZNF578, REDIC1, ECEL1, MFAP3L, TNFRSF1B, COMMD9, SFRP1, IL6ST, CAPN7, NLRP3, PPP3CB, CAMSAP1, MME, ACTR1B, SCML4, TMEM109, ACKR2, STAT6, DAPK1, SYNRG,
KIF26A, CHDH, CDH16, LFNG, SLC6A2, MTNAP1, SLC28A3, ERCC6, SYT13, CD8A, LIMK2, NAA16, FAM135B, PLA2G2D, PDE4A, NR5A1, YIPF5, KPNA6, GLB1L2, ABRA, RBM27, DCAF5, RTN4RL1, ANKLE2, PLD2,
DPYSL4, DOCK11, LZTS3, MTMR10, CSAG3, CSAG1, KCNS3, SGPP1, EXTL1, RBMXL1, STIL, LPAR5, MRPL45, NDUFA2, ZFYVE1, OR13A1, SLMAP, FMNL2, TMEM200B, CGN, KRT74, LYRM2, TMBIM1, GGA2, IQSEC1,
WHAMM, IPPK, ALG12, BLOC1S3, PUM1, KCNMA1, PATE1, UTP14A, TLE5, SRGN, CRCP, MBD2, MAZ, SLU7, DDHD2, UTP14C, CBX4, PLCG1, WASHC2C, PRKCI, FGF23, S1PR2, CYP11B2, GGACT, ATP5MG,
CNPY4, RALGPS1, SPRTN, WASHC2A, PSMD5, ARL1, DYRK2, SLF1, RBMX, BHLHE40, DZIP1L, STX1A, FOXF2, EIF2S3, DDX20, PLEKHA3, DDX52, RPE, LEP, HOXB4, PM20D2, IL1RAP, LHX6, TRIM29, NCOR1,
FZD1, RPEL1, WDR5, FOXO3, SLC39A14, MEGF8, DELE1, TNFRSF21, MXRA5, NAALAD2, POU2AF1, VPS37B, ETV3, ODAPH, TMEM97, KATNAL2, CNTFR, DDIT4, CETN1, FOXN4, PURG, ZNF611, IFIT2, ACAD10, CHRNA2,
GPATCH3, KBTBD2, SMCR8, CACNA2D1, ELOVL6, SLC12A8, SLC38A7, PIGN, KCNK1, SAMD13, DDTL, MRAP2, PNLIPRP3, TWSG1, EPHA1, LOC100130357, TMEM183A, ANXA13, TMEM183BP, P2RX1, BRINP2, LTBP2, MYO1B, ALDH7A1, CMTM4,
SLC28A2, RALGPS2, HHIPL1, DCTPP1, APC2, MBD5, SCNN1G, CNKSR1, GNPNAT1, KDM4C, SLC38A9, ZNF532, EIF2S1, OTUD6A, SELENOI, MED15, MLEC, KCNJ11, LRAT, ST6GALNAC3, PTPN18, FAM161A, TCF15, PRELID2, TICAM1,
PAK6-AS1, GEMIN7, TMEM143, AKNA, RSKR, POMT2, RPL28, ZNF710, MINAR1, RCSD1, SPOCK2, EBF1, PTPRO, PDHX, CYP4V2, E2F3, SLC10A1, TAS2R20, ABCC6, TRIM62, HMGCS1, P4HA1, UGT3A1, ZEB1, ZNF347,
ENSA, SPMIP8, MIMS1, SSR3, GPRASP3, FKBP5, SPOCK1, SNX20, MECP2, PDE4DIP, KLHDC7A, PRSS50, ZKSCAN5, VMAC, HS6ST2, ADGRF3, NCOA3, ZSCAN22, BDH1, LRP3, RGS4, NANP, DYNC1LI2, SLC26A3, MAGEB10,
TMEM208, EEIG1, TRAPPC11, AP3B2

Set: hsa-miR-3620
Link: http://www.targetscan.org/cgi-bin/targetscan/vert_70/targetscan.cgi?mirg=hsa-miR-3620
